PRASTERONE
Homo sapiens, DSigDB

Evidence: PubChem bioassay activity

Targets (4):
- GNAI1 (G protein subunit alpha i1)
- RGS12 (regulator of G protein signaling 12)
- CYP3A4 (cytochrome P450 family 3 subfamily A member 4): Potency 15.8489 uM
- TDP1 (tyrosyl-DNA phosphodiesterase 1): Potency 29.8554 uM
